Regulator: Zbtb20 (zinc finger and BTB domain containing 20)
Species: Mus musculus
Database: RegNetwork

Targets (1):
Rpgrip1l
